Organism: Homo sapiens
Source: Enrichr library GO Biological Process 2026
Set type: genes annotated to a Gene Ontology biological process
Resource: http://www.geneontology.org/

Genes (21):
TTI1, SKP1, ETAA1, FEM1B, RPA2, RBX1, CUL1, TELO2, FBXO4, CRY1, WDR76, BARD1, BRD4, TTI2, BRCC3, BRCA2, BRCA1, BABAM2, CCAR2, RAD51, RFWD3

Gene list: Regulation of DNA Damage Checkpoint (GO:2000001)
